microRNA set: negative regulation of bicellular tight junction assembly (GO:1903347)
Species: Mus musculus
Database: miEAA, GO Annotations indirect mature

microRNAs (16):
mmu-let-7b-5p, mmu-miR-125b-5p, mmu-miR-136-5p, mmu-miR-148a-3p, mmu-miR-19a-3p, mmu-miR-1a-3p, mmu-miR-296-3p, mmu-miR-298-5p, mmu-miR-324-3p, mmu-miR-3473c, mmu-miR-351-5p, mmu-miR-466i-3p, mmu-miR-494-3p, mmu-miR-511-3p, mmu-miR-582-5p, mmu-miR-669f-3p
